microRNA set: tyrosine metabolic process (GO:0006570)
Species: Homo sapiens
Database: miEAA, GO Annotations indirect mature

microRNAs (50):
hsa-miR-1208, hsa-miR-122-5p, hsa-miR-1267, hsa-miR-143-5p, hsa-miR-181b-2-3p, hsa-miR-181b-3p, hsa-miR-197-3p, hsa-miR-26a-1-3p, hsa-miR-26a-2-3p, hsa-miR-29a-5p, hsa-miR-3135b, hsa-miR-3187-3p, hsa-miR-3192-3p, hsa-miR-335-5p, hsa-miR-3652, hsa-miR-3663-5p, hsa-miR-367-5p, hsa-miR-3920, hsa-miR-4420, hsa-miR-4423-5p, hsa-miR-4430, hsa-miR-4435, hsa-miR-4633-5p, hsa-miR-4642, hsa-miR-4680-5p,
hsa-miR-4701-5p, hsa-miR-4716-5p, hsa-miR-4755-3p, hsa-miR-4762-3p, hsa-miR-4778-5p, hsa-miR-4781-3p, hsa-miR-491-3p, hsa-miR-504-3p, hsa-miR-526b-5p, hsa-miR-532-5p, hsa-miR-548s, hsa-miR-5698, hsa-miR-588, hsa-miR-597-3p, hsa-miR-6131, hsa-miR-6499-3p, hsa-miR-6501-5p, hsa-miR-653-3p, hsa-miR-676-3p, hsa-miR-6760-3p, hsa-miR-6787-3p, hsa-miR-6812-3p, hsa-miR-6843-3p, hsa-miR-6848-3p, hsa-miR-744-3p
